GO term: all-trans-decaprenyl-diphosphate synthase activity
Species: Homo sapiens
Database: Gene Ontology annotations
Description: Catalysis of the reaction: 7 isopentenyl diphosphate + (2E,6E)-farnesyl diphosphate = all-trans-decaprenyl diphosphate + 7 diphosphate.
Identifier: GO:0097269
Synonyms: (2E,6E)-farnesyl-diphosphate:isopentenyl-diphosphate farnesyltranstransferase activity; 2-trans,6-trans-farnesyl diphosphate activity
Parent terms: is a prenyl diphosphate synthase activity
Aspect: molecular function
Evidence codes: IDA direct assay; IEA electronic annotation

Genes annotated directly (2):
- PDSS1 (decaprenyl diphosphate synthase subunit 1): contributes to, IDA PMID:16262699 | enables, IEA
- PDSS2 (decaprenyl diphosphate synthase subunit 2): contributes to, IDA PMID:16262699 | enables, IEA
